Organism: Homo sapiens
Source: DGIdb

Targets (6):
- ABCB1 (ATP binding cassette subfamily B member 1): PharmGKB
- AR (androgen receptor): DTC
- NR3C1 (nuclear receptor subfamily 3 group C member 1): DTC
- NR3C2 (nuclear receptor subfamily 3 group C member 2): agonist; GuideToPharmacology, TTD
- SCNN1B (sodium channel epithelial 1 subunit beta): PharmGKB
- SLC12A1 (solute carrier family 12 member 1): TTD

Compound: ALDOSTERONE
